snpc-4 (snRNA-activating protein complex subunit 4 homolog) (part 4 of 4)
Caenorhabditis elegans, GTRD 18.06

Method: at least one ChIP-seq meta-cluster of the factor in the promoter, -1000 to +100 bp from the transcription start site

Bound genes, continued:
hsp-1 hsp-110 hsp-12.6 hsp-16.20 hsp-3 hsp-4 hsp-6 hsp-60 hsp-90 hsr-9 hst-2 hst-6 htp-1 htp-2 htz-1 hum-2 hxk-2 hxk-3 hyl-2 hyls-1 iars-1 icd-1 icd-2 icl-1 idh-1
idh-2 idha-1 idhb-1 idhg-1 idpp-5 ifas-3 ifd-2 ife-2 ife-3 ifet-1 iff-1 iff-2 ifg-1 ift-43 ify-1 ikke-1 ile-1 ile-2 ilkp-1 ima-1 ima-2 ima-3 imb-1 imb-2 imb-3
immp-1 immt-1 imp-1 imp-2 impt-1 inf-1 ins-34 ins-37 ins-39 intk-1 ints-1 ints-11 ints-2 ints-3 ints-4 ints-5 ints-8 ints-9 inx-7 ipgm-1 ipla-2 ipla-3 ipla-6 ippk-1 ire-1
irg-2 irk-3 irld-10 irld-24 irld-59 irld-63 iscu-1 islo-1 isp-1 isw-1 isy-1 itsn-1 ivd-1 ivns-1 jac-1 jbts-14 JC8.15 JC8.17 jhdm-1 jmjc-1 jmjd-1.2 jmjd-3.3 jmjd-4 jph-1 jtr-1
jun-1 K01A12.9 K01A12.t2 K01A12.t5 K01B6.8 K01D12.18 K01G5.10 K01G5.11 K02A4.4 K02A4.9 K02A4.t1 K02A4.t2 K02A6.3 K02B12.11 K02B12.t1 K02B9.6 K02B9.9 K02C4.2 K02C4.5 K02C4.7 K02C4.8 K02D10.8 K02D3.4 K02D3.5 K02D7.8
K02D7.t1 K02E11.13 K02E11.t1 K02E2.1 K02E2.11 K02E2.15 K02E2.t1 K02F2.11 K02F2.5 K02F2.8 K02F3.2 K02F6.11 K02G10.14 K02G10.9 K02H8.6 K03B8.10 K03B8.11 K03B8.18 K03B8.t1 K03C7.11 K03C7.14 K03D3.14 K03H1.19 K04A8.t2 K04A8.t3
K04B12.2 K04B12.8 K04C1.2 K04C2.10 K04C2.11 K04C2.8 K04C2.t1 K04C2.t2 K04C2.t3 K04D7.17 K04F1.9 K04F10.1 K04F10.3 K04F10.7 K04G2.15 K04G7.1 K05C4.2 K05C4.4 K05C4.7 K05F1.6 K05G3.t1 K06A4.13 K06A4.t1 K06G5.6 K06H7.1
K06H7.2 K06H7.7 K06H7.8 K07A1.19 K07A1.t1 K07A9.5 K07C10.2 K07C10.3 K07C10.5 K07C10.6 K07C10.t1 K07C11.11 K07C5.11 K07C5.13 K07C5.2 K07C5.3 K07D4.1 K07D4.2 K07E3.1 K07E3.4 K07E8.13 K07E8.7 K07H8.14 K07H8.7 K08A2.12
K08A2.16 K08B12.6 K08B5.2 K08B5.4 K08B5.5 K08B5.8 K08B5.t1 K08B5.t2 K08D10.13 K08D12.3 K08D9.9 K08E7.11 K08E7.t1 K08F11.6 K08F11.7 K08F4.14 K08F4.3 K08F9.4 K08H10.13 K08H2.t1 K09A11.1 K09A11.t1 K09B11.13 K09B11.14 K09B11.15
K09B11.16 K09C4.10 K09C6.12 K09C6.2 K09C8.11 K09C8.t1 K09E4.4 K09E9.1 K09E9.4 K09E9.5 K09E9.9 K09G1.1 K09H11.16 K09H11.9 K09H9.1 K09H9.5 K09H9.7 K10B2.4 K10B2.t1 K10B3.5 K10C3.10 K10C8.5 K10C8.t1 K10D2.5 K10G6.5
K10H10.11 K11C4.6 K11D2.4 K11E4.10 K11E4.11 K11E4.7 K11E4.9 K11E4.t1 K11E4.t2 K11E4.t3 K11E4.t4 K11E4.t5 K11E4.t6 K11H12.12 K11H12.13 K11H12.8 K11H12.t1 K11H3.11 K11H3.9 K11H3.t2 K12G11.12 K12H4.10 K12H4.5 K12H4.t1 kap-1
kars-1 kbp-1 kbp-3 kbp-4 kbp-5 kbrl-1 kcmf-1 kel-1 kel-3 kgb-1 kin-10 kin-14 kin-20 kin-29 kin-3 kin-35 klc-1 klf-1 klp-10 klp-11 klp-13 klp-15 klp-16 klp-18 klp-19
knl-1 knl-2 knl-3 kola-4 krr-1 ksr-2 kup-1 kvs-3 kxd-1 lact-9 lag-1 larp-1 larp-5 latd-1 lbp-4 lbp-9 ldp-1 lea-1 lec-1 lelo-4 lem-2 lem-4 lep-2 let-49 let-504
let-526 let-607 let-630 let-7 let-70 let-721 let-858 let-92 let-99 letm-1 lev-11 lev-9 lex-1 lfor-1 lfor-2 lgc-11 lgc-19 lgc-25 lgc-52 lgg-1 lgg-2 lgg-3 lgmn-1 lhgd-1 lias-1
lido-7 lig-1 lig-4 lin-13 lin-14 lin-15B lin-23 lin-25 lin-28 lin-3 lin-35 lin-36 lin-38 lin-4 lin-40 lin-45 lin-46 lin-49 lin-5 lin-52 lin-53 lin-54 lin-59 lin-61 lin-66
lin-7 lin-9 linc-108 linc-111 linc-118 linc-143 linc-152 linc-153 linc-16 linc-169 linc-2 linc-27 linc-33 linc-34 linc-35 linc-39 linc-44 linc-50 linc-54 linc-58 linc-60 linc-7 linc-73 linc-78 linc-8
linc-81 linc-82 linc-84 linc-91 linc-92 lip-1 lips-13 lir-3 lis-1 LLC1.120 LLC1.121 lmd-2 lmp-1 lmtr-3 lnp-1 lonp-1 lotr-1 lpd-2 lpd-6 lpd-7 lpd-9 lpin-1 lrk-1 lro-1 lron-10
lron-3 lsm-1 lsm-5 lsm-7 lst-4 lst-5 lst-6 lsy-12 lsy-13 lsy-2 ltah-1.1 ltd-1 luc-7L3 lys-8 M01D7.9 M01E10.5 M01E10.t1 M01E10.t2 M01E5.3 M01E5.4 M01E5.t1 M01F1.4 M01G4.7 M01H9.3 M01H9.6
M02B7.2 M02D8.3 M02F4.t1 M02F4.t2 M03C11.3 M03D4.77 M03D4.78 M04B2.11 M04B2.12 M04F3.2 M04F3.5 M106.6 M110.3 M117.11 M117.12 M117.3 M142.5 M162.6 M163.11 M163.12 M163.13 M163.14 M163.15 M163.19 M163.20
M163.t2 M18.6 M199.136 M199.2 M199.8 M28.13 M57.t1 M7.15 M88.10 maa-1 mab-10 mab-5 madd-3 madf-11 madf-2 madf-8 madf-9 maea-1 mafr-1 mak-2 malt-1 mam-6 manf-1 mans-3 map-2
maph-1.1 maph-1.2 marb-1 marc-6 mars-1 mask-1 mat-1 math-33 mbd-2 mbf-1 mbk-1 mboa-7 mca-3 mccc-1 mcd-1 mce-1 mcm-10 mcm-2 mcm-3 mcm-3AP mcm-4 mcm-5 mcm-6 mcm-7 mcrs-1
mcu-1 mdf-1 mdf-2 mdh-2 mdl-1 mdt-1.2 mdt-18 mdt-19 mdt-22 mdt-26 mdt-6 mdt-9 mec-6 mecr-1 mef-2 mei-1 mei-2 meic-1 mekk-3 mel-26 mel-46 melo-1 melo-2 memb-1 memb-2
memi-1 memi-2 mep-1 mes-2 mes-6 mesp-1 met-1 metl-1 metl-2 mev-1 mex-1 mex-3 mex-5 mex-6 mff-2 mfsc-1 mfsd-13.1 mfsd-8.1 mgrn-1 mib-1 mics-1 micu-1 micu-3 mif-1 mif-2
mif-3 mif-4 mig-22 mig-38 mig-5 miga-1 mir-1829.2 mir-1831 mir-1833 mir-2 mir-2214 mir-2218.1 mir-2218.2 mir-2219 mir-229 mir-241 mir-243 mir-253 mir-273 mir-353 mir-354 mir-355 mir-4812 mir-49 mir-4929
mir-4932 mir-4934 mir-4936 mir-51 mir-52 mir-53 mir-54 mir-55 mir-5549 mir-5551 mir-5592.1 mir-5595 mir-56 mir-64 mir-65 mir-66 mir-75 mir-77 mir-78 mir-80 mir-8186.2 mir-8188 mir-8196.1 mir-8196.2 mir-8201
mir-8202 mir-8209 misc-1 mix-1 miz-1 mlc-5 mlcd-1 mlk-1 mma-1 mmad-1 mmcm-1 mnat-1 mnk-1 moag-4 mocs-1 mod-5 moe-3 mog-1 mog-3 mog-4 mog-5 mogs-1 mom-1 mom-2 mop-25.1
mop-25.3 mpc-1 mpc-2 mpdu-1 mppa-1 mppb-1 mpst-3 mpz-3 mpz-5 mrck-1 mre-11 mrg-1 mrp-2 mrp-5 mrpl-1 mrpl-12 mrpl-15 mrpl-17 mrpl-18 mrpl-20 mrpl-23 mrpl-28 mrpl-35 mrpl-36 mrpl-37
mrpl-40 mrpl-45 mrpl-47 mrpl-49 mrpl-55 mrpl-9 mrpr-1 mrps-15 mrps-16 mrps-17 mrps-18B mrps-21 mrps-24 mrps-31 mrps-34 mrps-35 mrps-6 mrps-7 mrps-9 mrt-2 msh-5 msp-52 msra-1 mstr-1 mtch-1
mtcu-2 mtg-1 mtm-3 mtm-5 mtr-4 mtrf-1L mtss-1 mtx-1 mus-101 mut-15 mut-16 mut-7 mvb-12 myrf-1 myrf-2 mys-1 mys-4 mzt-1 nap-1 nas-10 nasp-2 natb-1 natc-1 nath-10 nbet-1
ncl-1 ncs-2 ndab-2 ndc-80 ndk-1 ndrr-2 ndua-1 ndua-13 ndua-2 ndua-5 ndua-7 ndua-8 ndub-5 ndub-7 ndub-8 nduc-2 nduf-11 nduf-2.2 nduf-7 nduf-9 ndus-8 nduv-2 nduv-3 ndx-6 ned-8
nefr-1 nfi-1 nfm-1 nfx-1 nfya-1 nfyc-1 ngat-1 nhl-2 nhl-3 nhr-104 nhr-114 nhr-119 nhr-131 nhr-132 nhr-135 nhr-142 nhr-154 nhr-184 nhr-191 nhr-193 nhr-203 nhr-212 nhr-228 nhr-255 nhr-256
nhr-32 nhr-35 nhr-47 nhr-48 nhr-49 nhr-5 nhr-50 nhr-54 nhr-55 nhr-56 nhr-57 nhr-58 nhr-60 nhr-65 nhr-68 nhr-69 nhr-71 nhr-8 nhr-80 nhr-86 nhr-88 nhr-97 nhx-5 nifk-1 nipi-3
nkat-3 nkcc-1 nlp-4 nlp-40 nlp-62 nmad-1 nmat-2 nmt-1 noca-1 nog-1 nol-10 nol-14 nol-16 nol-53 nol-56 nol-58 nola-3 nono-1 nonu-1 nop-1 nos-3 nosr-1 npp-1 npp-10 npp-12
npp-13 npp-14 npp-15 npp-18 npp-19 npp-2 npp-20 npp-21 npp-22 npp-23 npp-27 npp-3 npp-6 npp-7 npp-8 npp-9 npr-23 nprt-1 nra-1 nra-2 nrd-1 nrde-2 nrde-4 nrsn-1 nse-1
nse-4 nsf-1 nspc-17 nspg-14 nspg-9 nsph-1.2 nssp-35 nssp-71 nssp-73 nstp-10 nstp-2 nstp-8 nsun-1 nsun-5 nsy-1 ntl-11 ntl-2.1 ntl-2.2 ntl-4 nuaf-1 nuaf-3 nucb-1 nucl-1 num-1 nuo-1
nuo-2 nuo-3 nurf-1 nxf-1 nxt-1 nyn-1 nyn-2 oac-5 oac-56 oac-6 oac-7 oaz-1 ocrl-1 oef-1 oga-1 ogt-1 oma-1 oma-2 oops-1 orc-1 orc-3 orc-5 osgn-1 osta-3 ostf-4
otpl-1 otpl-7 otub-1 otub-2 paa-1 pab-1 pab-2 pabp-2 pafo-1 pak-2 pals-17 pals-22 pals-27 pals-29 pals-30 pals-31 panl-3 paqr-1 paqr-2 paqr-3 par-2 par-3 par-5 pars-2 pas-2
pas-3 pas-4 pas-5 pas-6 pas-7 pash-1 pat-6 patr-1 pbrm-1 pbs-1 pbs-2 pbs-3 pbs-7 pcaf-1 pcca-1 pccb-1 pcdr-1 pcf-11 pch-2 pck-1 pck-2 pcmd-1 pcn-1 pcrg-1 pcs-1
pcyt-2.1 pde-12 pde-2 pde-4 pde-6 pdhk-2 pdi-1 pdi-3 pdi-6 pdl-1 pdp-1 pdr-1 pdtf-1 peb-1 pen-2 penr-1 pept-1 perm-1 perm-3 perm-5 pes-4 pes-9 pfd-1 pfd-3 pfd-4
pfd-5 pfd-6 pfn-1 pfs-2 pgam-5 pges-2 pghm-1 pgk-1 pgl-1 pgl-3 phaf-1 phb-1 phb-2 phf-10 phf-14 phf-34 phip-1 phka-1 phm-2 pho-9 picd-1 pid-3 pid-5 pie-1 pifk-1A
pifk-1B pig-1 piga-1 pigb-1 pigm-1 pigq-1 piit-1 piki-1 pinn-1 pir-1 pir-2 pis-1 pisy-1 pix-1 pkc-3 pkd-2 pkhm-2 plc-4 pld-1 plk-1 plk-2 plk-3 plp-1 plp-2 plrg-1
pmlr-1 pmp-1 pmp-2 pmp-3 pms-2 pmt-1 pmt-2 pnk-1 pnn-1 pnpt-1 pola-1 pold-1 pole-1 pole-4 polh-1 polq-1 poml-4 popl-1 pos-1 ppcd-1 ppfr-1 ppfr-2 ppgn-1 pph-4.1 pph-5
ppk-3 ppm-1.A ppm-1.G ppm-1.H ppm-2 pptr-1 pptr-2 pqbp-1.1 pqbp-1.2 pqn-20 pqn-21 pqn-27 pqn-39 pqn-41 pqn-42 pqn-51 pqn-53 pqn-59 pqn-70 pqn-71 pqn-76 pqn-80 pqn-87 praf-3 prcc-1
prde-1 prdx-2 prel-3 prg-2 pri-1 pri-2 prmt-1 prmt-9 pro-1 prp-18 prp-19 prp-31 prp-40 prp-6 prp-8 prp-9 prpf-4 prps-1 psf-1 psme-4 psr-1 ptp-2 ptpn-22 ptps-1 ptrn-1
puf-11 puf-12 puf-3 puf-5 puf-7 puf-9 pus-1 pvf-1 pycr-4 pygl-1 pygo-1 pyk-2 pyp-1 qars-1 R01B10.7 R01H2.8 R01H5.2 R01H5.t1 R02C2.8 R02D5.10 R02D5.7 R02E12.t1 R02F2.1 R03A10.8 R03D7.2
R03E1.t1 R03E1.t2 R03E9.7 R03G5.6 R03G8.3 R03G8.4 R04A9.t1 R04B3.t1 R04D3.13 R04D3.14 R04D3.t1 R04D3.t2 R04D3.t3 R04D3.t4 R04D3.t5 R04E5.13 R04E5.14 R04E5.16 R04E5.17 R04E5.9 R04E5.t2 R04E5.t3 R04E5.t4 R04E5.t5 R04E5.t6
R04F11.2 R04F11.5 R04F11.t1 R05A10.5 R05A10.7 R05D7.2 R05D7.3 R05D7.6 R05D7.8 R05D7.9 R05F9.14 R05G6.4 R05G6.5 R05H5.3 R06C1.10 R06C1.13 R06C1.4 R06C1.6 R06C1.7 R06C1.8 R06F6.12 R07B1.19 R07E4.3 R07E4.5 R07E5.16
R07E5.17 R07E5.7 R08C7.11 R08C7.12 R08C7.16 R08C7.17 R08C7.19 R08D7.4 R08D7.8 R08F11.1 R09E10.15 R09E10.8 R09E10.t1 R106.6 R106.8 R107.5 R10D12.13 R10D12.18 R10D12.8 R10E11.10 R10E11.5 R10E11.9 R10E4.1 R10E8.6 R11.7
R11.t1 R11.t2 R11.t3 R11.t4 R11B5.11 R11B5.12 R11B5.3 R11B5.8 R11B5.t1 R11B5.t2 R11B5.t3 R11E3.16 R11H6.2 R11H6.5 R12C12.13 R12C12.5 R12C12.6 R12C12.8 R12E2.13 R12E2.17 R12E2.18 R12G8.3 R13A5.16 R13A5.7 R13G10.5
R13H8.4 R144.16 R148.3 R151.11 R151.12 R160.11 R166.10 R173.11 R186.3 R186.8 R193.2 R31.2 R31.6 R31.7 R53.11 R53.4 R53.9 rab-1 rab-11.1 rab-14 rab-18 rab-3 rab-39 rab-5 rab-6.2
rab-7 rab-8 rabr-1 rac-3 rack-1 rad-23 rad-51 rad-54.L rad-54.L2 rae-1 ragc-1 ran-1 ran-3 ran-4 ran-5 rars-1 rbbp-5 rbc-1 rbc-2 rbd-1 rbg-1 rbg-2 rbg-3 rbm-12 rbm-25
rbm-26 rbm-28 rbm-3.1 rbm-3.2 rbm-39 rbm-42 rbm-5 rbm-7 rbmx-2 rbpl-1 rbr-2 rbx-1 rcat-1 rcor-1 rde-10 rde-2 rde-3 rde-4 rde-8 rec-8 reps-1 rer-1 rfc-1 rfc-4 rfgp-1
rfl-1 rfp-1 rft-2 rfth-1 rga-1 rga-2 rga-3 rga-5 rga-8 rgef-1 rgr-1 rgs-1 rgs-5 rha-1 rheb-1 rhy-1 rib-2 ribo-1 ric-19 ric-3 rict-1 rif-1.1 rike-1 ril-1 ril-2
riok-1 rmd-2 rme-1 rme-2 rme-4 rml-1 rncs-1 rnf-1 rnf-121 rnh-2 rnp-2 rnp-6 rnr-1 rocf-1 rod-1 rom-4 rom-5 romo-1 rotr-1 row-1 rpa-1 rpa-2 rpac-19 rpb-10 rpb-11
rpb-12 rpb-3 rpb-4 rpb-5 rpb-6 rpb-7 rpb-8 rpia-1 rpl-10a rpl-10L rpl-11.2 rpl-12 rpl-13 rpl-14 rpl-15 rpl-17 rpl-18 rpl-18A rpl-19 rpl-21 rpl-22 rpl-23 rpl-23A.2 rpl-24 rpl-26
rpl-27A rpl-28 rpl-29 rpl-3 rpl-30 rpl-31 rpl-32 rpl-34 rpl-35 rpl-35A rpl-36 rpl-36A rpl-37.1 rpl-37A rpl-38 rpl-39 rpl-4 rpl-41.1 rpl-41.2 rpl-5 rpl-6 rpl-7 rpl-7A rpl-8 rpl-9
rplp-0 rplp-2.1 rpn-1 rpn-11 rpn-12 rpn-2 rpn-3 rpn-5 rpn-6.1 rpn-7 rpn-8 rpn-9 rpoa-1 rpr-1 rps-10 rps-11 rps-12 rps-13 rps-14 rps-15 rps-15A rps-17 rps-18 rps-19 rps-2
rps-20 rps-21 rps-23 rps-24 rps-25 rps-26 rps-27 rps-27A rps-28 rps-29 rps-3 rps-3A rps-4 rps-5 rps-6 rps-7 rps-8 rps-9 rpsa-1 rpt-1 rpt-2 rpt-3 rpt-4 rpt-6 rrf-2
rrf-3 rrn-3.1 rrn-4.11 rrn-4.12 rrn-4.13 rrn-4.15 rrn-4.4 rrn-4.7 rrn-4.8 rrsr-1 rsa-2 rsd-2 rsd-3 rsl-24D1 rsp-1 rsp-2 rsp-3 rsp-5 rsp-6 rsp-7 rsp-8 rsr-1 rsy-1 rtcb-1 rte-1
rte-2 rte-3 rte-4 rte-5 rtfo-1 rtw-5 rtw-6 rund-1 ruvb-1 ruvb-2 sac-2 sam-4 samp-1 sams-3 san-1 sap-140 saps-1 sar-1 sars-2 sas-4 sas-5 sas-6 sav-1 sax-1 sax-2
sbp-1 sbt-1 scav-3 scav-6 scc-1 scc-2 scc-3 scm-1 sco-1 scp-1 scpl-3 scpr-1 scyl-1 sdc-1 sdc-2 sdc-3 sdha-1 sdhd-1 sdz-1 sdz-14 sdz-35 sec-12 sec-15 sec-16A.1 sec-16A.2
sec-22 sec-23 sec-24.1 sec-3 sec-31 sec-5 sec-61.A sec-61.B sec-61.G seip-1 sek-3 sel-1 sel-10 sel-11 sel-12 sel-2 sel-5 sel-9 selt-1.1 sem-5 sep-1 serp-1.1 serp-1.2 set-16 set-2
set-21 set-26 set-4 set-9 sft-4 sftb-1 sftb-6 sfxn-1.2 sfxn-5 sgo-1 sgt-1 shc-1 shc-3 sid-3 sike-1 simr-1 sin-3 sip-1 sir-2.2 ska-1 ska-3 skpt-1 skr-1 skr-13 skr-19
skr-9 slc-25A32 slc-25A37 slc-25A42 slc-25A51 slc-30A9 slc-36.1 slc-46A slc-9B.2 sld-2 slfl-4 slmp-1 slr-2 slrp-1 sls-1.11 sls-1.12 sls-1.4 sls-1.9 sls-2.1 sls-2.10 sls-2.11 sls-2.12 sls-2.13 sls-2.14 sls-2.15
sls-2.16 sls-2.17 sls-2.18 sls-2.19 sls-2.2 sls-2.3 sls-2.4 sls-2.5 sls-2.6 sls-2.7 sls-2.8 sls-2.9 sluh-7 sly-1 sma-2 sma-9 smap-1 smc-3 smc-4 smc-5 smc-6 smcl-1 smcr-8 smg-1 smg-2
smg-8 smgl-2 smk-1 smn-1 smo-1 smr-1 smrd-1 sms-2 sms-3 smu-1 smu-2 smy-1 smy-10 smy-11 smy-12 smy-2 smy-3 smy-4 smy-6 smy-7 smy-8 smy-9 sna-2 sna-3 snap-1
snb-1 snf-6 snfc-5 snpc-1.1 snpc-3.1 snpc-3.4 snpc-4 snpn-1 snr-1 snr-2 snr-3 snr-4 snr-6 snrp-3 snrp-40.1 snt-2 snu-13 snu-23 snu-66 snx-1 snx-13 snx-3 soc-2 sod-1 sod-2
sop-2 sop-3 sor-3 sorb-1 spas-1 spat-1 spat-2 spat-3 spc-1 spcs-1 spcs-2 spd-1 spd-2 spd-5 spdl-1 spds-1 spe-36 spe-39 spe-40 spe-45 spe-46 spe-48 spe-6 spe-8 spe-9
spgt-1 spig-12 spig-16 spig-18 spin-4 spk-1 spn-4 spot-1 spp-13 spp-26 spp-3 spr-1 spr-2 sqd-1 sql-1 sqrd-1 sqv-1 sqv-3 sra-30 srb-8 srbc-3 srbc-58 srd-23 srd-35 srd-4
srd-44 srd-6 srdf-3 sre-23 sre-43 sre-44 sre-53 srh-100 srh-138 srh-16 srh-185 srh-2 srh-220 srh-267 srh-269 srh-290 srh-36 srh-65 srh-86 srh-87 srh-89 sri-32 sri-33 sri-5 sri-67
srj-42 srj-51 srlf-7 srp-7 srpa-68 srpr-1.1 srpr-1.2 srpr-2.1 srpr-2.2 srr-10 srrt-1 srt-13 srt-16 srt-27 srt-28 srt-29 srt-31 srt-44 srt-47 srt-48 srt-72 sru-9 srv-14 srv-15 srw-115
srw-128 srw-129 srw-61 srw-63 srw-95 srx-21 srx-28 srx-68 srx-7 srx-89 srz-29 srz-31 srz-39 srz-57 srz-58 srz-59 srz-97 ssb-1 ssu-2 ssup-72 sta-1 stau-1 stc-1 sti-1 stn-2
str-11 str-12 str-148 str-68 strl-1 strm-1 sucl-1 suco-1 sue-1 suf-1 sup-1 sup-17 sup-21 sup-24 sup-28 sup-33 sup-35 sup-39 sup-46 sup-5 sup-6 sup-7 supr-1 sur-2 swp-1
sws-1 swsn-1 swsn-3 swsn-6 swsn-7 swsn-9 swt-4 swt-6 syd-2 syf-1 syf-2 syf-3 syg-2 sym-3 sym-4 symk-1 syp-1 syp-2 syp-3 syp-4 syp-5 syp-6 sys-1 syx-5 szy-20
T01B4.4 T01B4.6 T01B4.7 T01B4.8 T01B4.t1 T01B4.t2 T01B4.t3 T01B4.t4 T01C1.9 T01C1.t1 T01C3.13 T01C3.3 T01C8.9 T01H3.7 T01H3.8 T02C5.7 T02E1.2 T02E1.9 T02G6.12 T02G6.t1 T03E6.13 T03E6.t1 T03F1.12 T03F7.14 T03F7.8
T03G6.5 T03G6.t1 T04A8.17 T04A8.8 T04B8.5 T04C10.7 T04C10.8 T04C12.14 T04C12.15 T04C12.18 T04C12.24 T04C12.8 T04D3.10 T04D3.5 T04D3.t1 T04D3.t2 T04D3.t3 T04D3.t4 T04F8.15 T04F8.2 T04F8.t1 T05A10.8 T05A12.3 T05A12.4 T05A8.9
T05A8.t1 T05B11.10 T05E12.3 T05E12.8 T05F1.4 T06A1.10 T06A10.107 T06A10.2 T06C12.16 T06D8.11 T06D8.12 T06D8.13 T06D8.17 T06D8.9 T06E6.1 T06E8.2 T06E8.4 T06E8.6 T06G6.13 T06G6.15 T06H11.17 T06H11.18 T06H11.20 T06H11.t1 T06H11.t2
T06H11.t3 T07A9.12 T07A9.15 T07D10.t1 T07D3.12 T07D3.4 T07D3.5 T07D4.5 T07D4.7 T07E3.4 T07F10.3 T07F8.4 T07H6.t1 T07H6.t2 T08A9.15 T08A9.t1 T08B2.13 T08B2.t1 T08B6.62 T08B6.64 T08G11.9 T08G5.11 T08G5.18 T08G5.3 T09B4.14
T09B4.16 T09B4.t1 T09B4.t2 T09B9.10 T09B9.4 T09F3.2 T09F3.4 T09F3.6 T09F5.t1 T10B10.11 T10B10.12 T10B10.14 T10B10.4 T10B10.t1 T10B10.t2 T10B11.6 T10B5.13 T10B5.2 T10B5.3 T10B5.4 T10B9.11 T10B9.12 T10C6.15 T10D4.6 T10E9.2
T10E9.8 T10H4.16 T11F1.10 T11F9.15 T11F9.16 T11G6.2 T12B5.14 T12G3.11 T13C5.6 T13F2.2 T13F2.6 T13H2.9 T14B4.3 T14B4.t1 T14F9.13 T14F9.16 T14F9.19 T14F9.20 T14F9.t1 T14G11.1 T14G8.3 T15B12.t1 T16D1.t1 T16G1.18 T16G1.9
T18D3.1 T18D3.9 T18D3.t1 T19A6.1 T19B4.8 T19C3.11 T19C3.4 T19C4.11 T19C4.12 T19C4.16 T19C4.17 T19C4.19 T19C4.t1 T19E7.22 T19E7.25 T19E7.26 T19E7.29 T19F4.4 T19F4.6 T19H12.2 T19H5.4 T20B12.12 T20B12.3 T20D4.13 T20F7.1
T20G5.16 T21B10.3 T21B4.18 T21B4.20 T21B4.t1 T21E3.2 T21F2.3 T21H8.7 T21H8.t1 T22A3.11 T22A3.12 T22A3.13 T22A3.t1 T22C1.1 T22C1.11 T22C1.12 T22C1.17 T22D1.19 T22D1.3 T22D1.5 T22D1.8 T22F3.2 T22F3.t2 T22F7.t1 T23F1.8
T23F1.9 T23F1.t1 T23F1.t2 T23F11.10 T23F6.3 T23G11.11 T23G11.12 T23H2.3 T23H4.t1 T24A11.7 T24A11.8 T24B8.12 T24B8.21 T24B8.22 T24B8.3 T24B8.7 T24C4.5 T24D1.6 T24D8.10 T24G10.2 T24H10.1 T24H10.11 T24H7.6 T25B6.10 T25B6.t1
T25B6.t2 T25C12.7 T25C12.8 T25D1.4 T25E4.3 T25E4.t1 T25G12.15 T26A8.4 T26A8.6 T26C11.10 T26C11.4 T26C11.t1 T26E3.4 T26G10.1 T27A3.12 T27A3.9 T27A8.8 T27B1.3 T27B1.t1 T27E4.1 T27E4.12 T27E4.22 T27E7.11 T27E7.4 T27E9.2
T28B11.1 T28B11.12 T28B11.13 T28B11.14 T28B11.17 T28B11.18 T28B4.14 T28B4.t1 T28B8.1 T28C12.t1 T28D6.10 T28D6.13 T28D6.14 T28D6.15 T28D6.6 T28D6.t2 T28D9.1 T28D9.11 T28D9.13 T28F2.1 T28F2.2 T28F2.t1 T28F4.1 T28F4.4 T28H10.2
T28H11.31 taap-1 taf-10 taf-11.1 taf-11.2 taf-11.3 taf-12 taf-3 taf-4 taf-6.2 taf-8 tag-115 tag-123 tag-124 tag-266 tag-267 tag-273 tag-280 tag-281 tag-30 tag-322 tag-325 tag-335 tag-340 tag-342
tag-353 tag-65 tag-72 tag-77 tank-1 tap-1 tars-1 tasp-1 tat-4 tatn-1 tba-2 tba-7 tbb-1 tbb-2 tbc-1 tbc-11 tbc-14 tbc-20 tbc-9 tbcb-1 tbck-1 tbg-1 tbx-40 tcer-1 tct-1
tctn-1 tdpt-1 tebp-2 teg-1 teg-4 tent-5 tex-2 tfg-1 tftc-1 tgn-38 tgs-1 thoc-3 thoc-5 thoc-7 thum-1 tiar-1 tiar-2 tif-1A tim-1 timm-17B.1 timm-23 tin-13 tin-44 tin-9.1 tin-9.2
tipn-1 tkt-1 tmbi-4 tmed-1 tmed-10 tmem-107 tmem-131 tmem-258 tni-3 tnt-2 toe-2 tofu-1 tofu-6 tofu-7 tom-1 tomm-20 top-2 tor-1 tos-1 tost-1 tpan-1 tpp-2 tra-1 tra-3 tram-1
trap-1 trap-2 trap-3 trap-4 trcs-1 tre-1 trm-1 trm-2A trmt-10A trpp-9 trr-1 trxr-1 try-3 tsn-1 tsp-12 tsp-21 tsr-2 ttb-1 ttc-37 ttc-4 ttc-5 ttc-7 ttll-4 ttr-37 ttr-53
tts-1 ttx-7 tub-2 tufm-1 tufm-2 twf-2 twk-10 twk-13 twk-21 twk-45 twk-5 txbp-3 txdc-9 txt-14 tyr-3 tyra-2 uaf-2 uba-1 uba-2 uba-5 ubc-12 ubc-18 ubc-19 ubc-25 ubc-3
ubc-6 ubc-7 ubc-9 ubh-4 ubl-5 ubq-2 ubql-1 ubr-4 ubr-5 ubxn-1 ubxn-2 ubxn-3 ubxn-6 ucp-4 ucr-1 ucr-2.1 ucr-2.2 uda-1 uev-1 ufbp-1 ufc-1 ufd-2 ufd-3 uggt-1 ugt-10
ugt-12 ugt-20 ugt-40 ugt-50 ugt-64 ugtp-1 ule-2 umps-1 unc-108 unc-11 unc-112 unc-115 unc-116 unc-132 unc-14 unc-16 unc-23 unc-31 unc-33 unc-36 unc-37 unc-40 unc-49 unc-50 unc-59
unc-60 unc-69 unc-70 unc-76 unc-80 unc-85 unc-94 uncp-18 unk-1 upp-1 uri-1 urm-1 uroc-1 use-1 usip-1 uso-1 usp-14 usp-3 usp-39 usp-4 usp-48 usp-5 usp28 utp-20 uvs-1
vab-10 vamp-8 vars-1 vbh-1 VC5.2 vdac-1 ver-2 VF15C11L.1 VF23B12L.1 vgln-1 vglu-2 vha-1 vha-12 vha-13 vha-14 vha-15 vha-16 vha-17 vha-18 vha-3 vha-7 vha-8 vha-9 vig-1 viln-1
vit-6 vkmt-1 vnut-1 vpr-1 vps-13D vps-15 vps-2 vps-24 vps-25 vps-26 vps-28 vps-32.1 vps-33.1 vps-33.2 vps-35 vps-36 vps-37 vps-39 vps-4 vps-45 vps-51 vps-60 vps-72 vti-1 vtip-1
VW02B12L.2 VW02B12L.t1 VY10G11R.1 VY10G11R.2 W01C9.6 W01D2.3 W01D2.7 W01D2.8 W01D2.9 W01G7.4 W01H2.11 W01H2.8 W02B3.3 W02C12.4 W02D3.4 W02D9.2 W02G9.7 W02G9.9 W02G9.t1 W02G9.t2 W02H3.t1 W02H5.11 W02H5.17 W02H5.2 W03B1.17
W03B1.5 W03B1.9 W03C9.11 W03C9.5 W03C9.9 W03C9.t1 W03F8.4 W03F9.1 W03G11.t1 W03H9.2 W04A8.1 W04A8.2 W04A8.6 W04C9.2 W04C9.4 W04C9.6 W04D2.11 W04D2.12 W04D2.4 W04D2.7 W04G5.11 W04G5.13 W04G5.16 W04G5.7 W04G5.8
W05B2.10 W05B2.8 W05B2.9 W05B5.1 W05F2.3 W05F2.6 W05H12.4 W05H5.10 W05H7.1 W05H9.4 W06A7.12 W06A7.8 W06B11.7 W06B4.1 W06D4.3 W06D4.9 W06D4.t1 W06G6.17 W06G6.18 W06G6.19 W06G6.20 W06G6.t1 W06G6.t2 W06G6.t3 W06H8.12
W06H8.15 W06H8.17 W06H8.5 W06H8.6 W07A12.8 W07B8.4 W07E6.5 W07G1.23 W07G1.25 W07G1.8 W07G1.9 W08A12.2 W08E12.7 W08E3.4 W08F4.3 W08G11.6 W09B6.4 W09C5.1 W09D6.5 W09D6.t1 W09D6.t2 W09G10.t1 W09G10.t2 W09G10.t3 W09G3.8
W10G11.t1 W10G11.t2 wago-4 wah-1 wapl-1 WBGene00014465 WBGene00016041 WBGene00017915 WBGene00017953 WBGene00022116 WBGene00195249 wbp-11 wbp-4 wdr-20 wdr-23 wdr-46 wdr-48 wdr-5.3 wee-1.3 wht-3 wht-7 wip-1 wrb-1 wrm-1 wrt-3
wshc-2 wshc-4 wve-1 wwp-1 xbp-1 xdh-1 xnd-1 xnp-1 xpa-1 xpb-1 xpo-1 xpo-2 xpo-3 xpo-7 xrep-4 xrn-2 Y104H12A.t1 Y105C5A.1 Y105C5A.1268 Y105C5A.1272 Y105C5A.1273 Y105C5A.1275 Y105C5A.1276 Y105C5A.1277 Y105C5A.1278
Y105C5A.1283 Y105C5A.1284 Y105C5A.14 Y105C5A.15 Y105C5A.2 Y105C5A.24 Y105C5A.25 Y105C5A.30 Y105C5A.508 Y105C5A.8 Y105C5A.t1 Y105C5A.t2 Y105C5B.11 Y105C5B.1414 Y105C5B.1415 Y105C5B.1416 Y105C5B.1417 Y105C5B.1419 Y105C5B.1420 Y105C5B.15 Y105C5B.17 Y105C5B.19 Y105C5B.23 Y105C5B.30 Y105C5B.5
Y105C5B.9 Y105C5B.t1 Y105C5B.t2 Y105C5B.t3 Y105C5B.t4 Y105E8B.7 Y106G6D.5 Y106G6E.7 Y106G6H.16 Y10G11A.92 Y110A2AL.18 Y110A2AL.t1 Y110A2AL.t2 Y110A7A.15 Y110A7A.24 Y111B2A.1 Y111B2A.12 Y111B2A.2 Y111B2A.25 Y111B2A.32 Y111B2A.33 Y111B2A.34 Y113G7A.12 Y116A8A.10 Y116A8A.150
Y116A8A.2 Y116A8B.4 Y116A8C.3 Y116A8C.43 Y116A8C.44 Y116A8C.466 Y116A8C.468 Y116A8C.48 Y116A8C.50 Y116A8C.51 Y116A8C.9 Y116F11A.8 Y116F11A.9 Y116F11A.t1 Y119C1A.1 Y119D3B.12 Y119D3B.21 Y119D3B.24 Y119D3B.t1 Y15E3A.13 Y15E3A.5 Y15E3A.7 Y15E3A.8 Y17D7C.2 Y17D7C.3
Y17G7B.18 Y17G7B.21 Y17G7B.25 Y17G9A.85 Y17G9A.90 Y17G9B.4 Y17G9B.5 Y18D10A.3 Y18D10A.4 Y18H1A.t1 Y20C6A.1 Y22D7AL.10 Y22D7AL.17 Y22D7AL.4 Y22D7AL.6 Y22D7AL.t4 Y22D7AR.t1 Y22F5A.11 Y22F5A.8 Y23H5A.9 Y23H5B.10 Y23H5B.7 Y24D9A.10 Y24D9A.11 Y24D9A.13
Y24D9A.7 Y24D9A.9 Y24D9B.1 Y24F12A.1 Y25C1A.8 Y25C1A.t1 Y25C1A.t2 Y32B12B.2 Y32G9A.13 Y32G9A.2 Y34B4A.13 Y34B4A.15 Y34B4A.7 Y34D9A.3 Y34D9A.8 Y37A1A.2 Y37A1A.4 Y37A1B.330 Y37A1B.331 Y37A1B.332 Y37A1B.333 Y37A1B.334 Y37A1B.336 Y37A1B.337 Y37A1B.7
Y37A1B.t1 Y37B11A.3 Y37B11A.5 Y37E11AL.3 Y37E11AM.2 Y37E11C.3 Y37E3.20 Y37E3.21 Y37E3.22 Y37E3.27 Y37E3.29 Y37H2A.16 Y38A10A.10 Y38A10A.8 Y38C1AA.1 Y38E10A.22 Y38E10A.24 Y38E10A.30 Y38E10A.31 Y38E10A.33 Y38E10A.t1 Y38F2AL.10 Y38F2AL.12 Y38F2AL.8 Y38F2AR.14
Y38F2AR.16 Y38F2AR.17 Y38H6A.10 Y38H6A.4 Y38H6A.t1 Y39A1A.21 Y39A1A.22 Y39A1A.28 Y39A1A.29 Y39A1A.t1 Y39A3CL.7 Y39B6A.3 Y39B6A.34 Y39B6A.37 Y39B6A.42 Y39B6A.43 Y39B6A.5 Y39B6A.70 Y39B6A.81 Y39B6A.t10 Y39B6A.t9 Y39E4B.10 Y39E4B.6 Y39G10AR.11 Y39G10AR.24
Y39G10AR.30 Y39G10AR.32 Y39G8B.1 Y39G8B.12 Y39G8B.2 Y40C5A.16 Y40C5A.17 Y40H7A.10 Y40H7A.11 Y40H7A.14 Y40H7A.15 Y40H7A.3 Y40H7A.308 Y40H7A.309 Y40H7A.310 Y40H7A.4 Y40H7A.9 Y40H7A.t2 Y41C4A.11 Y41C4A.23 Y41C4A.24 Y41C4A.9 Y41D4A.4 Y41D4A.6 Y41D4B.29
Y41D4B.4 Y41E3.1 Y41E3.19 Y41E3.20 Y41E3.22 Y41E3.458 Y41E3.459 Y41E3.461 Y41E3.463 Y41E3.466 Y41E3.7 Y41E3.8 Y41G9A.16 Y42H9AR.1 Y42H9AR.4 Y43D4A.5 Y43D4A.6 Y43D4A.t1 Y43D4A.t2 Y43F4A.5 Y43F4A.6 Y43F4A.t2 Y43F8B.2 Y43F8C.22 Y43F8C.3
Y44A6D.5 Y45F10B.17 Y45F10B.59 Y45F10C.4 Y45F10C.6 Y45F10D.6 Y45F10D.7 Y45G12B.2 Y45G5AM.7 Y46E12BL.2 Y46G5A.18 Y46G5A.34 Y46G5A.40 Y47D3A.1 Y47D3A.14 Y47D3A.32 Y47D3B.23 Y47D3B.24 Y47G6A.5 Y47H9A.2 Y47H9A.4 Y47H9C.12 Y47H9C.14 Y47H9C.8 Y48A6B.3
Y48A6C.10 Y48A6C.4 Y48B6A.18 Y48B6A.21 Y48B6A.23 Y48C3A.20 Y48C3A.25 Y48G10A.2 Y48G1C.8 Y48G8AL.17 Y48G8AL.18 Y48G8AL.19 Y49A3A.4 Y49E10.16 Y49E10.21 Y49E10.32 Y49E10.t1 Y49F6B.2 Y49F6B.8 Y4C6B.1 Y4C6B.2 Y4C6B.3 Y4C6B.7 Y4C6B.t1 Y4C6B.t2
Y50D4A.4 Y50D4A.6 Y50D4C.5 Y51A2D.13 Y51A2D.28 Y51H4A.1 Y51H4A.13 Y51H4A.19 Y51H4A.22 Y51H4A.23 Y51H4A.33 Y51H4A.5 Y51H4A.937 Y51H4A.939 Y51H4A.940 Y51H4A.t2 Y51H4A.t3 Y51H4A.t4 Y51H4A.t5 Y51H4A.t6 Y51H4A.t7 Y51H7BR.9 Y51H7BR.t1 Y51H7C.7 Y52B11A.3
Y53C10A.10 Y53C10A.16 Y53C10A.17 Y53C10A.18 Y53C10A.t1 Y53C10A.t3 Y53C12A.12 Y53C12A.t1 Y53C12B.1 Y53F4B.11 Y53F4B.19 Y53F4B.39 Y53F4B.45 Y53F4B.47 Y53F4B.48 Y53F4B.54 Y53F4B.55 Y53F4B.9 Y53G8AL.3 Y53G8AM.8 Y53G8AR.6 Y53G8AR.8 Y53G8B.3 Y53G8B.t9 Y53H1A.2
Y54B9A.1 Y54E10A.10 Y54E10A.11 Y54E10BR.2 Y54E2A.10 Y54E2A.4 Y54E2A.7 Y54E2A.8 Y54E5B.2 Y54F10AM.11 Y54F10AM.6 Y54F10AM.8 Y54G11A.17 Y54G11A.2 Y54G11A.7 Y54G2A.26 Y54G2A.40 Y54G2A.44 Y54G2A.45 Y54G2A.57 Y54G2A.58 Y54G2A.70 Y54G2A.t2 Y54G2A.t3 Y54G2A.t5
Y54G9A.17 Y54G9A.5 Y54G9A.7 Y54G9A.8 Y55B1AR.2 Y55D9A.2 Y55F3AM.9 Y55F3AR.2 Y55F3BR.1 Y55F3BR.15 Y55F3BR.16 Y55F3BR.17 Y55F3BR.19 Y55F3BR.6 Y55F3BR.9 Y55F3BR.t1 Y56A3A.31 Y56A3A.33 Y56A3A.6 Y56A3A.7 Y57A10A.14 Y57A10A.24 Y57A10A.38 Y57A10C.t1 Y57E12AL.1
Y57E12AL.6 Y57G11A.225 Y57G11A.226 Y57G11B.4 Y57G11B.8 Y57G11B.t1 Y57G11C.1130 Y57G11C.1131 Y57G11C.1135 Y57G11C.1136 Y57G11C.1137 Y57G11C.1139 Y57G11C.1140 Y57G11C.1142 Y57G11C.1143 Y57G11C.1145 Y57G11C.14 Y57G11C.22 Y57G11C.3 Y57G11C.31 Y57G11C.33 Y57G11C.35 Y57G11C.36 Y57G11C.38 Y57G11C.40
Y57G11C.43 Y57G11C.48 Y57G11C.499 Y57G11C.5 Y57G11C.51 Y57G11C.52 Y57G11C.54 Y57G11C.57 Y57G11C.7 Y57G11C.8 Y57G11C.t1 Y57G7A.3 Y58A7A.3 Y58A7A.5 Y59A8B.12 Y59A8B.24 Y59A8B.37 Y59C2A.3 Y59E1B.5 Y59E1B.t2 Y59E9AL.36 Y61A9LA.10 Y61B8A.6 Y62E10A.13 Y62E10A.20
Y62F5A.12 Y64G10A.10 Y64G10A.356 Y64G10A.9 Y65A5A.1 Y65A5A.2 Y65A5A.24 Y65A5A.25 Y65A5A.26 Y65A5A.t1 Y65A5A.t2 Y65A5A.t3 Y65A5A.t4 Y65B4BL.4 Y65B4BL.7 Y65B4BR.10 Y66D12A.21 Y66D12A.28 Y66D12A.29 Y66D12A.t1 Y67A10A.14 Y67A10A.342 Y67A10A.343 Y67D11A.4 Y67D2.2
Y67H2A.10 Y67H2A.2 Y69A2AR.18 Y69A2AR.36 Y69A2AR.37 Y69A2AR.38 Y69A2AR.39 Y69A2AR.41 Y69A2AR.t2 Y69A2AR.t3 Y69H2.7 Y6G8.2 Y6G8.6 Y6G8.9 Y70C5A.5 Y70C5A.t1 Y71A12B.30 Y71A12B.31 Y71D11A.7 Y71F9AL.19 Y71F9AL.21 Y71F9AL.9 Y71F9AM.7 Y71F9B.1 Y71G12B.10
Y71G12B.30 Y71G12B.35 Y71G12B.37 Y71G12B.44 Y71H2AM.20 Y71H2AM.3 Y71H2AM.6 Y71H2AR.2 Y71H2B.8 Y73B3A.23 Y73B6A.1 Y73B6A.14 Y73B6BL.23 Y73B6BL.282 Y73B6BL.283 Y73B6BL.29 Y73B6BL.31 Y73B6BL.45 Y73B6BL.t1 Y73E7A.1 Y73F8A.10 Y73F8A.1164 Y73F8A.1165 Y73F8A.1167 Y73F8A.1170
Y73F8A.1171 Y73F8A.1172 Y73F8A.1173 Y73F8A.1175 Y73F8A.12 Y73F8A.13 Y73F8A.14 Y73F8A.20 Y73F8A.26 Y73F8A.37 Y73F8A.5 Y73F8A.t1 Y73F8A.t3 Y73F8A.t4 Y74C9A.6 Y75B12B.1 Y75B12B.11 Y75B12B.12 Y75B12B.16 Y75B8A.18 Y75B8A.19 Y75B8A.23 Y75B8A.31 Y75B8A.41 Y75B8A.49
Y75B8A.7 Y76B12C.6 Y77E11A.7 Y7A5A.13 Y7A5A.16 Y7A5A.19 Y7A5A.2 Y7A5A.t1 Y7A5A.t2 Y7A5A.t3 Y7A5A.t4 Y7A5A.t5 Y7A9A.1 Y7A9D.62 Y7A9D.63 Y7A9D.64 Y7A9D.65 Y7A9D.66 Y7A9D.t1 Y7A9D.t2 Y7A9D.t3 Y81B9A.1 Y81G3A.1 Y82E9BR.27 Y82E9BR.3
Y82E9BR.30 Y82E9BR.t1 Y87G2A.1 Y87G2A.16 Y87G2A.18 Y87G2A.25 Y92C3A.5 Y92C3A.t3 Y92H12A.5 Y92H12BR.2 Y92H12BR.3 Y94H6A.3 Y94H6A.t1 Y95B8A.13 Y95B8A.6 Y95B8A.t1 Y97E10AL.4 Y97E10AR.1 Y97E10AR.6 Y9C9A.111 yars-2 yju-2 ymel-1 yrn-1 zak-1
ZC13.1 ZC190.14 ZC21.10 ZC239.6 ZC328.3 ZC328.5 ZC404.1 ZC404.17 ZC412.12 ZC412.5 ZC412.t1 ZC412.t2 ZC434.4 ZC443.3 ZC443.8 ZC449.10 ZC449.t1 ZC455.t1 ZC477.3 ZC506.1 ZC518.8 ZC8.6 zen-4 zfp-1 zfp-3
zfr-1 zhit-1 zhp-2 zhp-3 zip-1 zip-12 zip-2 zip-4 zip-9 zipt-11 zipt-2.3 zipt-7.1 zipt-7.2 zipt-9 ZK1010.10 ZK1053.2 ZK1067.t1 ZK112.4 ZK1127.5 ZK1127.6 ZK1236.1 ZK1236.8 ZK1248.15 ZK1248.19 ZK1290.22
ZK1290.5 ZK1307.8 ZK1321.4 ZK154.6 ZK154.8 ZK154.t2 ZK154.t3 ZK154.t4 ZK154.t5 ZK185.9 ZK20.8 ZK20.9 ZK218.15 ZK228.3 ZK228.t1 ZK262.17 ZK262.t1 ZK265.10 ZK265.11 ZK285.2 ZK354.3 ZK354.9 ZK380.t2 ZK39.10 ZK470.2
ZK484.10 ZK484.11 ZK484.6 ZK484.9 ZK507.t1 ZK524.4 ZK546.18 ZK546.20 ZK563.8 ZK563.t1 ZK593.13 ZK593.14 ZK596.2 ZK6.8 ZK616.2 ZK616.3 ZK616.5 ZK617.10 ZK617.14 ZK617.t1 ZK622.1 ZK622.4 ZK622.6 ZK622.8 ZK622.t1
ZK632.10 ZK632.11 ZK637.14 ZK637.6 ZK643.2 ZK643.5 ZK643.9 ZK673.2 ZK678.10 ZK678.11 ZK678.t1 ZK678.t2 ZK678.t3 ZK678.t5 ZK688.5 ZK697.16 ZK783.8 ZK783.t1 ZK792.10 ZK792.7 ZK795.2 ZK795.3 ZK816.3 ZK816.8 ZK816.9
ZK822.t1 ZK829.13 ZK829.7 ZK897.2 ZK897.3 ZK897.4 ZK897.9 ZK899.1 ZK899.10 ZK899.9 ZK899.t1 ZK930.13 ZK945.12 ZK945.13 ZK945.15 ZK970.10 ZK970.11 ZK973.1 ZK973.11 ZK973.8 ZK994.10 ZK994.11 ZK994.7 ZK994.9 ZK994.t1
ZK994.t2 ZK994.t3 znf-598 znf-706 znf-782 znfx-1 ztf-17 ztf-28 ztf-3 ztf-7 zwl-1 zyg-1 zyg-8 zyg-9 zyx-1
